Organism: Mus musculus
Source: Mouse Genome Informatics, Mammalian Phenotype annotations of single-gene genotypes

Genes whose perturbation gives this phenotype (2):
- Fbn1 (fibrillin 1): Fbn1<tm1Rmz>/Fbn1<tm1Rmz> PMID:9326947
- Ppp1r13l (protein phosphatase 1, regulatory subunit 13 like): Ppp1r13l<wa3>/Ppp1r13l<wa3> PMID:15661756

Phenotype: abnormal arterial thrombosis
any anomaly in the formation or presence of thrombi inside one or more arteries, causing the obstruction of blood flow
Identifier: MP:0031157
Synonyms: abnormal artery thrombosis; blood clot in one or more arteries
Parent terms: is a abnormal thrombosis
